Organism: Bos taurus
Source: Gene Ontology annotations
Aspect: biological process
Further genes annotated only to more specific terms: 1447
Evidence codes: IBA biological aspect of ancestor; IEA electronic annotation

Genes annotated directly (2):
- DPPA4 (developmental pluripotency associated 4): involved in, IBA
- DPPA2 (developmental pluripotency associated 2): involved in, IBA

Genes annotated directly: involved in, IEA (65):
ACTL6A, ACVR1, APAF1, ATOH1, ATOH7, BMPER, CD44, CER1, CHRD, CTNS, DHH, DLL4, EGR3, EPHB1, EPHB4, FBN2, FBN3, FBXW7, FOXE1, FOXE3, FOXF1, FOXF2, FOXP1, FOXP2, FRAS1,
FZD5, HES5, HNF1B, IFT54, IHH, INHA, INHBA, INSR, ITGA3, JAM3, JARID2, KDR, KIF26A, KIF26B, LEPR, LHX1, MIA3, MKKS, NAGLU, NOTCH2, NTRK3, NUP133, PAX2, PITX2, PSPN,
RAB23, RASA1, SALL2, SCN5A, SEMA3F, SIM1, SIM2, TGFB3, UBE3A, VCAN, WNT2, WNT2B, WNT3, WNT7A, WNT7B

GO term: system development
The process whose specific outcome is the progression of an organismal system over time, from its formation to the mature structure. A system is a regularly interacting or interdependent group of organs or tissues that work together to carry out a given biological process.
Identifier: GO:0048731
Parent terms: is a anatomical structure development; part of multicellular organism development
Child terms with annotated genes: skeletal system development (151); urogenital system development (9); vasculature development (181); immune system development (59); nervous system development (911); central nervous system development (322); peripheral nervous system development (21); ventricular system development (6); limbic system development (21); preganglionic parasympathetic fiber development (6); endocrine system development (37); exocrine system development (8); autonomic nervous system development (21); enteric nervous system development (9); sympathetic nervous system development (8); parasympathetic nervous system development (7); sensory system development (143); digestive system development (40); pharyngeal system development (17); respiratory system development (42); hepaticobiliary system development (28); reproductive system development (84); renal system development (119); circulatory system development (325)
